# CCL5

Organism: Homo sapiens
Source: DGIdb

Targets (5):
- CCR1 (C-C motif chemokine receptor 1): agonist; GuideToPharmacology
- CCR3 (C-C motif chemokine receptor 3): agonist; GuideToPharmacology
- CCR5 (C-C motif chemokine receptor 5): agonist; GuideToPharmacology
- CXCR3 (C-X-C motif chemokine receptor 3): agonist; GuideToPharmacology
- GPR75 (G protein-coupled receptor 75): agonist; GuideToPharmacology
